# PMC5226538 F3

Organism: Homo sapiens
Source: Enrichr library PFOCR Pathways 2023
Set type: genes read from a pathway figure of a published paper
Resource: https://pfocr.wikipathways.org/

Genes (12):
- SKP2 (S-phase kinase associated protein 2)
- CDK7 (cyclin dependent kinase 7)
- PCNA (proliferating cell nuclear antigen)
- CDK2 (cyclin dependent kinase 2)
- E2F1 (E2F transcription factor 1)
- MDM2 (MDM2 proto-oncogene)
- RAD21 (RAD21 cohesin complex component)
- DBF4 (DBF4-CDC7 kinase regulatory subunit)
- SMAD4 (SMAD family member 4)
- CDK4 (cyclin dependent kinase 4)
- SMC3 (structural maintenance of chromosomes 3)
- CDK6 (cyclin dependent kinase 6)

Study: PMC5226538
